Sst+ GABAergic Neuron 1 CL0000617
Homo sapiens, Enrichr library Azimuth Cell Types 2021

Set type: marker genes of a cell type
Resource: https://azimuth.hubmapconsortium.org/

Genes (10):
- CDH9 (cadherin 9)
- EDNRA (endothelin receptor type A)
- FLT3 (fms related receptor tyrosine kinase 3)
- GRIN3A (glutamate ionotropic receptor NMDA type subunit 3A)
- LINC01324 (long independently transcribed non-coding RNA 1324)
- NELL1 (neural EGFL like 1)
- PAWR (pro-apoptotic WT1 regulator)
- QRFPR (pyroglutamylated RFamide peptide receptor)
- RCAN3 (regulator of calcineurin 3)
- SST (somatostatin)
